REACTOME_DEVELOPMENTAL_CELL_LINEAGES_OF_THE_INTEGUMENTARY_SYSTEM
Homo sapiens, MSigDB 2026.2.Hs, Reactome pathways

Developmental Cell Lineages of the Integumentary System

Exact source: R-HSA-9734779

Members (75):
- PRL (prolactin)
- CNN1 (calponin 1)
- CD44 (CD44 molecule (IN blood group))
- FABP5 (fatty acid binding protein 5)
- KRT15 (keratin 15)
- KRT8 (keratin 8)
- EGFR (epidermal growth factor receptor)
- ITGA6 (integrin subunit alpha 6)
- ALDH1A1 (aldehyde dehydrogenase 1 family member A1)
- DMKN (dermokine)
- NUMB (NUMB endocytic adaptor protein)
- LGALS7 (galectin 7)
- CDH1 (cadherin 1)
- TFRC (transferrin receptor)
- ACTA2 (actin alpha 2, smooth muscle)
- FGF10 (fibroblast growth factor 10)
- ELF5 (E74 like ETS transcription factor 5)
- IVL (involucrin)
- YAP1 (Yes1 associated transcriptional regulator)
- HOPX (HOP homeobox)
- CD24 (CD24 molecule)
- KRT24 (keratin 24)
- GJB3 (gap junction protein beta 3)
- ANKRD30A (ankyrin repeat domain 30A)
- MUC1 (mucin 1, cell surface associated)
- ESR1 (estrogen receptor 1)
- CSPG4 (chondroitin sulfate proteoglycan 4)
- LALBA (lactalbumin alpha)
- MME (membrane metalloendopeptidase)
- CASP14 (caspase 14)
- SBSN (suprabasin)
- TGFA (transforming growth factor alpha)
- CSN2 (casein beta)
- MYH11 (myosin heavy chain 11)
- LORICRIN (loricrin cornified envelope precursor protein)
- KRT10 (keratin 10)
- KLK7 (kallikrein related peptidase 7)
- KLK5 (kallikrein related peptidase 5)
- EPCAM (epithelial cell adhesion molecule)
- GATA3 (GATA binding protein 3)
- KRT78 (keratin 78)
- VIM (vimentin)
- KRT5 (keratin 5)
- KRTDAP (keratinocyte differentiation associated protein)
- DLL1 (delta like canonical Notch ligand 1)
- SPRR2A (small proline rich protein 2A)
- TFAP2A (transcription factor AP-2 alpha)
- KRT18 (keratin 18)
- SLPI (secretory leukocyte peptidase inhibitor)
- KRT19 (keratin 19)
- CDH3 (cadherin 3)
- TP63 (tumor protein p63)
- MFGE8 (milk fat globule EGF and factor V/VIII domain containing)
- TFAP2C (transcription factor AP-2 gamma)
- CALML5 (calmodulin like 5)
- KRT14 (keratin 14)
- ABCG2 (ATP binding cassette subfamily G member 2 (JR blood group))
- KPRP (keratinocyte proline rich protein)
- ITGB1 (integrin subunit beta 1)
- DLX5 (distal-less homeobox 5)
- KIT (KIT proto-oncogene, receptor tyrosine kinase)
- AQP3 (aquaporin 3 (Gill blood group))
- LGALS7B (galectin 7B)
- ITGB4 (integrin subunit beta 4)
- ERBB2 (erb-b2 receptor tyrosine kinase 2)
- AREG (amphiregulin)
- EGF (epidermal growth factor)
- LRIG1 (leucine rich repeats and immunoglobulin like domains 1)
- KRT1 (keratin 1)
- PGR (progesterone receptor)
- PRSS3 (serine protease 3)
- FLG (filaggrin)
- COL17A1 (collagen type XVII alpha 1 chain)
- SPINK5 (serine peptidase inhibitor Kazal type 5)
- ALDH1A3 (aldehyde dehydrogenase 1 family member A3)
